Organism: Homo sapiens
Source: Harmonizome dataset DISEASES Text-mining Gene-Disease Association Evidence Scores 2025
Set type: disease
Association: gene-disease associations from automated text-mining of biomedical literature
Measurement: association by text-mining

Genes (42):
FGFR3 FGFR2 NPPC FRS2 FGFR1 FGFR4 STAT1 NPR2 IHH TRAPPC2 PTH1R FGF1 FGF10 FGF13 FGF9 TRIP11 FGF3 CLSTN2 FGF4 FGF23 FGF16 SHOX FGF18 FGF22 FGF6
PRKG2 FGF7 FGF8 ARID1B COL10A1 FGF20 FGF17 PTHLH FGF5 MAP2K1 FGF2 JAK1 CFAP97 COL2A1 FBN1 NSD2 RYK

Gene set: SADDAN
